Organism: Homo sapiens
Source: ChIP-Atlas target genes
Method: ChIP-seq peaks within 1 kb of the transcription start site, averaged over public experiments; at most 1,000 genes are listed

Genes ranked by mean peak score (9):
USP17L5, USP17L30, USP17L29, USP17L28, USP17L27, USP17L26, USP17L25, USP17L24, USP17L17

Factor: PABPC1 (poly(A) binding protein cytoplasmic 1)
